# RHOBTB1 GTPase cycle

Organism: Homo sapiens
Source: Harmonizome dataset Reactome Pathways 2024
Set type: pathway
Association: protein-pathway associations from curated pathways
Measurement: association by literature curation

Genes (23):
PDE5A, ROCK1, CUL3, DBN1, TRA2B, TXNL1, RBBP6, CPSF7, ROCK2, MYO6, STK38, GPS1, SPEN, CCT7, HNRNPC, RHOBTB1, RBMX, RNF20, SRRM1, COPS4, CCT2, VIM, COPS2

Link: https://reactome.org/PathwayBrowser/#/R-HSA-9013422
